Organism: Homo sapiens
Source: Harmonizome dataset COSMIC Cell Line Gene CNV Profiles
Set type: cell line
Association: gene-cell line associations by copy number variation of gene across cell lines
Measurement: copy number variation by microarray

Low copy number (5):
- GOLGA8B (golgin A8 family member B)
- MIR4767 (microRNA 4767)
- PUDP (pseudouridine 5'-phosphatase)
- STS (steroid sulfatase)
- BTNL3 (butyrophilin like 3)

Set: KM12
Human colon carcinoma cell line. (BRENDA Tissue and Enzyme Source Ontology, BTO_0003172)
